# 19286929-SuppTable2

Organism: Homo sapiens
Source: Harmonizome dataset GeneSigDB Published Gene Signatures
Set type: PubMedID
Association: gene-PubMedID associations by PubMedID of publication reporting gene signature
Measurement: association by data aggregation

Genes (24):
ADH1A, AKR1D1, AKR1E2, ALDH18A1, ALDH1A1, CA7, CHST1, CHST2, COX10, COX15, COX6C, COX7A1, COX7A2, CYB561A3, CYP2C8, CYP7B1, FMO1, FMO5, KDM1B, KMO, MAOA, MSRB2, SULF1, YWHAE

Study: PMID:19286929
Link: http://genesigdb.org/genesigdb/signaturedetail.jsp?signatureId=19286929-SuppTable2
